# Chromosome 15q13.3 microdeletion syndrome

Organism: Homo sapiens
Source: Enrichr library Jensen DISEASES
Set type: genes associated with a disease
Resource: http://diseases.jensenlab.org/

Genes (11):
APPL1, ARHGAP11B, AVEN, CHRFAM7A, CHRNA7, FAN1, HSA-MIR-211-5P, MTMR10, NPAP1, OTUD7A, TRPM1
